Organism: Schizosaccharomyces pombe
Source: PomBase single-locus phenotype annotations

Genes whose perturbation gives this phenotype (10):
- clr4 (histone lysine H3-K9 methyltransferase (Suv39) Clr4): clr4delta (deletion, gel electrophoresis) PMID:23260662
- lsd1 (histone demethylase SWIRM1): lsd1-ao (amino_acid_mutation, Not assayed or wild type, gel electrophoresis) PMID:23260662
- lsd2 (histone demethylase SWIRM2): lsd2-ao (amino_acid_mutation, Not assayed or wild type, gel electrophoresis) PMID:23260662
- mus81 (Holliday junction resolvase subunit Mus81): mus81delta (deletion, gel electrophoresis) PMID:18388861
- pol4 (DNA polymerase X family): pol4delta (deletion, gel electrophoresis) PMID:16120966
- rad50 (DNA repair protein Rad50): rad50delta (deletion, gel electrophoresis) PMID:18388861
- rad51 (RecA family recombinase RAD51): rad51delta (deletion, gel electrophoresis) PMID:18388861
- set1 (histone H3-K4 methyltransferase Set1): set1delta (deletion, gel electrophoresis) PMID:23260662
- set6 (histone lysine methyltransferase Set6): set6delta (deletion, gel electrophoresis) PMID:23260662
- set9 (histone lysine H4-K20 methyltransferase Set9): set9delta (deletion, gel electrophoresis) PMID:23260662

Phenotype: normal genetic imprinting at mating-type locus
A cellular process phenotype observed in the vegetative growth phase of the life cycle in which genetic imprinting at the mating-type locus is normal (i.e. indistinguishable from wild type).
Identifier: FYPO:0003082
Synonyms: normal genetic imprinting at mating-type locus during vegetative growth
Parent terms: is a normal cellular process during vegetative growth
